OCT4 21477851 ChIP-Seq ESCs Mouse
Mus musculus, Enrichr library ChEA 2022

Study: PMID:21477851
Set type: target genes near binding peaks of a transcription factor in ChIP experiments
Resource: https://maayanlab.cloud/chea3/

Genes (1517):
Aamp Abca12 Abca13 Abcb6 Abcc3 Abi2 Abl2 Acadl Acbd3 Acbd6 Acmsd Actr1b Actr2 Actr3 Actr6 Acyp2 Adam19 Adam23 Adamts14 Adamts2 Adarb1 Adcy1 Adcy10 Adhfe1 Adipor1
Ado Adora1 Adora2a Adora2b Adra1b Aff3 Aftph Agap1 Agfg1 Agpat3 Agxt Ahctf1 Ahi1 Aifm2 Aim2 Akap1 Akap12 Akap7 Akt3 Aldh1l2 Aldh8a1 Aldh9a1 Alkbh5 Alpi Als2
Anapc16 Angel2 Angptl1 Ank3 Ankar Ankmy1 Ankrd23 Ankrd39 Ankrd44 Ankrd45 Anks1b Ankzf1 Ano4 Ano7 Aox1 Ap1b1 Ap1s3 Ap3d1 Apaf1 Apc2 Apcs Apobec4 Appl2 Arfgef1 Arg1
Arhgap18 Arhgap23 Arhgap30 Arhgef4 Arid3a Arid5a Arid5b Arl1 Arl4c Arl8a Armc2 Armc9 Arpc2 Arpc5 Asap2 Asb1 Asb18 Ascc1 Ascc2 Ascc3 Ascl1 Asf1a Asnsd1 Aspm Astn1
Atcay Atf3 Atf6 Atg16l1 Atg4b Atg5 Atg9a Atic Atoh7 Atox1 Atp10b Atp1a2 Atp1a4 Atp1b1 Atp2b4 Atp6v1g3 Atp6v1h Avpr1b Axin2 B3galt2 B3gat2 B3gnt2 B3gnt7 B4galnt2 Bag2
Bard1 Batf3 Baz2a Bbs10 Bcl11a Bcl2 Bclaf1 Bcr Bcs1l Begain Bend3 Bend6 Bicc1 Bivm Bmpr2 Bod1 Bok Boll Btg1 Btg2 Bzw1 C1ql1 C1ql2 Cab39 Cabin1
Cabp7 Cacna1e Cacna1s Cacng4 Cacybp Cadm3 Camk1g Camk2b Cand1 Capn10 Capn2 Capn8 Caps2 Carf Casp14 Casp8 Casq1 Cbx4 Ccar1 Ccdc121 Ccdc138 Ccdc150 Ccdc28a Ccdc38 Ccdc57
Ccdc6 Ccdc85a Ccdc88a Ccdc93 Ccl1 Ccl20 Ccl8 Ccnt2 Ccnyl1 Cd164 Cd244a Cd247 Cd28 Cd34 Cd46 Cd48 Cd55 Cd84 Cdc40 Cdc42bpa Cdc42se2 Cdc73 Cdh19 Cdh20 Cdh23
Cdh7 Cdk1 Cdk12 Cdk15 Cdk17 Cdk18 Cdk19 Cdk5r1 Cdk5r2 Cdkl3 Cdrt4 Celf5 Cenpf Cenpl Cenpv Cep170 Cep290 Cep350 Cep68 Cfc1 Cfh Cfhr1 Cflar Chi3l1 Chit1
Chml Chpf Chpt1 Chrnd Chrng Chst10 Chst11 Chst3 Cited2 Ckap4 Clasp1 Clint1 Clk1 Cnga3 Cnih3 Cnih4 Cnksr3 Cnnm3 Cnnm4 Cnot2 Cnot6 Cnot8 Cnst Cntn2 Cobl
Col10a1 Col13a1 Col18a1 Col19a1 Col23a1 Col3a1 Col4a3 Col4a4 Col5a2 Col6a1 Col6a2 Col9a1 Copa Cops5 Cops7b Cops8 Coq10b Cox10 Cox5b Cpa6 Cpeb4 Cpm Cps1 Cpsf6 Cradd
Crb1 Creb1 Creg1 Creg2 Crispld1 Cry1 Cryba2 Cryga Crygb Crygc Crygd Cspp1 Csrp1 Ctdsp1 Ctla4 Ctnna3 Ctse Cuedc1 Cul3 Cxcr1 Cxcr2 Cxcr4 Cyfip2 Cyp20a1 Cyp27a1
Cyth1 D2hgdh Dbi Dcaf6 Dcaf8 Dcbld1 Dcn Ddc Ddit4 Ddo Ddr2 Ddx18 Ddx50 Ddx52 Ddx59 Dedd Cr2 Degs1 Dennd1b Derl3 Des Dgka Dgkd Hrh2 Dhx9
Dip2a Dis3l2 Crp Dnajb12 Dnajb2 Dnajb9 Dnajc12 Dner Dnm3 Dnpep Dock10 Dpf3 Dpp10 Dpt Dram1 Drc8 Dse Dsel Dst Dstyk Dtl Dtymk Dusp10 Dusp23 Dusp6
Dyrk2 Dyrk3 Dytn E2f7 Ebf1 Ecel1 Echdc1 Edar Edem3 Eea1 Efemp1 Efhc1 Efhd1 Efna2 Egfr Egr2 Eid3 Eif2d Eif4e2 Eif5b Elac2 Elf3 Elk4 Emid1 En1
Enah Enpp1 Enpp3 Epha4 Ephx1 Epm2a Epn2 Epyc Erbb4 Ercc5 Erlec1 Espnl Esr1 Esrrg Etaa1 Etnk2 Exo1 Eya1 Eya4 F11r F13b F5 Fabp6 Fabp7 Fam114a2
Fam117b Fam124b Fam135a Fam13c Fam163a Fam168b Fam174a Fam178b Fam184a Fam20b Fam72a Fam78b Fancl Farp2 Farsb Fastkd2 Fat2 Fbxo28 Fbxo30 Fbxo36 Fbxo5 Fbxo7 Fbxw11 Fcamr Fcgr2b
Fcrla Fcrlb Fev Fgd6 Fgf18 Fhl2 Fig4 Flt4 Fmn2 Fmo1 Fmo2 Fmo3 Fmo4 Fmod Fn1 Fnip1 Foxi1 Foxo3 Frk Frs2 Fstl4 Fuca2 Fyn Fzd5 Fzd7
G0s2 Gabrb2 Gadd45b Gal3st2 Galnt4 Gas2l3 Gbx2 Gcc2 Gdap1 Rgs16 Gdf11 Ggt5 Gigyf2 Gin1 Gja1 Glb1l Gli2 Glra1 Glrx2 Gls Glt8d2 Glul Gmppa Gna11 Gnaz
Gng7 Gnptab Golt1a Gorab Gpa33 Gpatch2 Gpbar1 Gpc1 Gpr161 Gpr25 Gpr35 Gpr37l1 Gpr39 Gpr45 Gpr52 Gpr55 Gpr6 Gpr75 Gprc6a Gpx3 Gpx4 Grap Grb10 Grb2 Grem2
Gria1 Grip1 Grm1 Gsta3 Gtf3c3 Gtpbp4 Gulp1 Hace1 Hacl2 Hand1 Hbs1l Hcfc2 Hdac2 Hdac4 Hddc2 Hdlbp Hebp2 Heca Hectd1 Hecw2 Helb Helz Herc4 Hes6 Hey2
Hhat Hibch Hivep2 Hjurp Hk1 Hkdc1 Hlx Hmcn1 Hmga2 Hnf1b Hnrnpu Hormad2 Hs3st3a1 Hs3st3b1 Hs3st5 Hs6st1 Hsd11b1 Hsd17b6 Hsd17b7 Hsf2 Hsfy2 Hspd1 Hspe1 Htr2b Ica1l
Icos Idh1 Ier5 Ifi209 Ifi211 Ifng Ifngr1 Ift54 Igf1 Igfbp1 Igfbp2 Igfbp3 Igfbp5 Igsf8 Igsf9 Ihh Ikbke Ikzf1 Ikzf2 Il10 Il12b Il17a Il17f Il18r1 Il18rap
Il19 Il1r1 Il1r2 Il1rl1 Il1rl2 Il20 Il20ra Il22ra2 Il24 Il4 Il5 Il9r Ildr2 Ilkap Imp4 Ing5 Inha Inhbb Ino80d Inpp1 Inpp4a Inpp5d Inpp5k Insig2 Ints2
Ints7 Ipcef1 Ipmk Ipo9 Irak3 Irs1 Itgb2 Itgb3 Itln1 Itm2c Itpkb Ivns1abp Iyd Jmjd1c Jph1 Katna1 Kcnb2 Kcne4 Kcnh1 Elk3 Kcnip1 Kcnj10 Kcnj13 Kcnj2 Kcnk10
Kcnk2 Kcnmb4 Kcnq5 Kcnt2 Kctd18 Kctd3 Kdm5b Kdsr Khdrbs2 Kif14 Kif1a Kif21b Kif26b Kif5a Kifap3 Kiss1 Kiss1r Klf16 Klf7 Klhdc8a Klhl12 Klhl20 Klhl30 Kmo Kpnb1
Kremen1 Krr1 Krtap10-4 L3mbtl3 Lactb2 Lad1 Lama2 Lama4 Lamb3 Lamc1 Lamc2 Lancl1 Larp1 Lax1 Lbr Lcp2 Lct Leap2 Lefty1 Lefty2 Lemd1 Lemd3 Lgals9 Lgr5 Lgr6
Lgsn Lhx1 Lhx4 Lhx9 Lif Limk2 Lims1 Lin28b Lin7a Lin9 Lipt1 Llgl2 Llph Lman2l Lmbrd1 Lmod1 Lmx1a Lonrf2 Lpgat1 Lpin1 Lrig3 Lrp1 Lrrc20 Lrrc3 Lrrc52
Lrrfip1 Lrriq1 Lrrn2 Lrrtm3 Lsm11 Lss Lta4h Ltbp2 Ltv1 Ly9 Ly96 Lyg1 Lyg2 Lypd1 Lypla1 Lyplal1 Mael Map2k3 Map3k14 Map3k5 Map4k4 Mapk9 Mapkapk2 Marcks Marco
Mark1 Mars2 Mat2b Mboat2 Mcm3 Mcm6 Mcm9 Mdga2 Mdh1 Mdh1b Mdm2 Mdm4 Med13 Med23 Meox1 Metap2 Mettl13 Mff Mfsd6 Mgat4a Mgat5 Mgst3 Mif Mitd1 Mixl1
Mlph Mmd Mogat1 Mon2 Moxd1 Mpp4 Mpz Mpzl1 Mr1 Mreg Mrpl15 Mrpl30 Mrpl44 Mrps9 Msc Msrb3 Mstn Psap Mthfd1l Mtrf1l Myb Mybl1 Mybpc1 Mybph Myct1
Myf6 Myh2 Myh3 Myl1 Myo1b Myo1g Myoc Myog Mypn Nab1 Nap1l1 Nav1 Nbeal1 Ncf2 Nck2 Nckap5 Ncoa2 Ncoa7 Ncstn Drg1 Ndufa10 Ndufa12 Ndufb3 Ndufs1 Nedd1
Nefh Nek2 Nek7 Nenf Neu2 Neu4 Neurl3 Neurog3 Nf1 Nfasc Nfic Nfyb Ngef Nhej1 Nhlh1 Nhsl1 Nif3l1 Nipal4 Nkain2 Nlk Nmbr Nme7 Nmnat2 Nms Nmt1
Nmur1 Nodal Nop58 Nos1ap Nos2 Npas2 Npbwr1 Npepps Npffr1 Nphs2 Npl Nppc Nr1h4 Nr1i3 Nr2c1 Nr2e1 Nr5a2 Nrbf2 Nrp2 Nsg2 Nsl1 Nt5dc3 Nt5m Ntn1 Nts
Ntsr2 Nuak1 Nuak2 Nucks1 Nudt4 Nuf2 Nufip2 Nup107 Nus1 Nvl Nxph4 Obscn Obsl1 Ogdh Ogfrl1 Oit3 Olfml2b Olig3 Omg Onecut3 Oprk1 Oprm1 Optc Ormdl1 Osbp2
Osbpl7 Osbpl8 Osgepl1 Ostm1 Otos Otx1 P4ha1 Pafah1b1 Pah Palm Pam Pank3 Papolg Pappa2 Paqr8 Pard3b Parp1 Pask Patz1 Pawr Pax3 Pbld1 Pbx1 Pcbd1 Pcbp3
Pcdh15 Pcmtd1 Pcnt Pcp4l1 Pdc Pdcd1 Pdcl3 Pde6d Pde7b Pdss2 Pdxk Pecam1 Pecr Peli1 Pemt Per2 Perp Pex19 Pex3 Pex7 Pfdn2 Pfkfb2 Pfkl Pgap1 Phactr2
Phf2 Phf3 Phlda1 Phlda3 Phlpp1 Phospho1 Phyhipl Pi15 Pid1 Pigc Pigm Pign Pigr Pik3c2b Pik3ip1 Pik3r6 Pikfyve Pitpnc1 Pkhd1 Pkib Pkp1 Pla2g12b Pla2g3 Pla2g4a Plagl1
Plcd4 Plcl1 Plcxd3 Pld5 Pld6 Plek Plekha6 Plekhb2 Plekhg1 Plekhm3 Pln Plxna2 Plxnc1 Pm20d1 Pmch Pms1 Pnkd Pnma1 Poc1b Pofut2 Pogk Polr3b Polrmt Popdc1 Popdc3
Pou2f1 Pou3f3 Ppfia4 Ppil3 Ppip5k2 Ppm1e Ppp1r12a Ppp1r12b Ppp1r14c Ppp1r15b Ppp1r7 Ppp2ca Ppp2r5a Prdm1 Prdm14 Prdm4 Prdx6 Prelp Prep Prex2 Prf1 Prg4 Prim2 Prkag3 Prkar1a
Prkar2b Prlh Proca1 Prox1 Prrx1 Prss38 Psen2 Psmd1 Ptbp1 Ptgs2 Pth2r Ptma Ptp4a1 Ptpn14 Ptpn18 Ptpn4 Ptprb Ptprc Ptprk Ptprn Ptprq Ptprr Ptrh2 Pttg1ip Pwp1
Pwp2 Pwwp2a Pmp22 Tns1 Pycr2 Qrsl1 Qsox1 R3hdm1 R3hdm2 Rab17 Rab23 Rab32 Rab3gap1 Rab3gap2 Rab3ip Rabgap1l Rabif Rad50 Rai1 Ralb Ralgps2 Ramp1 Ranbp17 Ranbp2 Rap1b
Rap1gap2 Raph1 Rasal2 Rasl10a Rassf3 Rassf5 Rassf9 Rb1cc1 Rbbp5 Rbm44 Rbms2 Rc3h1 Rcor3 Rcsd1 Rd3 Rdh10 Rdh16 Reep3 Rel Reps1 Resp18 Rev1 Rev3l Rftn2 Rfx4
Rfx6 Rfx8 Rgl1 Rgs1 Rgs13 Rgs17 Rgs18 Rgs2 Rgs20 Rgs4 Rgs5 Rgs7 Rgs8 Rhbdd1 Rhbdl3 Rhob Rhobtb1 Rhoj Ric8b Rims1 Rnasel Rnf112 Rnf126 Rnf130 Rnf145
Rnf146 Rnf149 Rnf152 Rnf180 Rnf185 Rnf2 Rnf217 Rnf25 Rnf41 Sag Rnpep Rnpepl1 Ros1 Rp1 Rpa1 Rpe Rpf2 Rpl31 Rpl37a Rpl7 Rps12 Rps15 Rps6kc1 Rrp1 Rrp15
Rrs1 Rsph4a Rspo3 Rtkn2 Rtn4 Rtn4ip1 Rufy1 Rufy2 Rufy4 Rxrg Samd3 Samd5 Sap30l Sar1a Sash1 Satb2 Saxo6 Sccpdh Scg2 Scly Scml4 Sctr Scyl3 Sdccag8 Sdhc
Sdr9c7 Sec14l4 Sec16b Sec61g Sec63 Sele Sell Selp Sema4c Serinc1 Serpinb10 Serpinb11 Serpinb12 Serpinb13 Serpinb2 Serpinb5 Serpinb7 Serpinb8 Serpinc1 Serpine2 Sertad2 Sertad4 Sesn1 Aig1 Sf3b1
Sf3b5 Sfi1 Sft2d2 Sgk1 Sgk3 Sgpl1 Sgpp2 Sgsm2 Sh3bp4 Sh3rf3 Shisa4 Shisa6 Shprh Sim1 Sirt1 Slamf1 Slamf6 Slamf7 Slamf8 Slamf9 Slc11a1 Slc16a10 Slc16a14 Slc16a7 Slc16a9
Slc17a8 Slc19a1 Slc19a2 Slc19a3 Slc1a4 Slc1a6 Slc22a16 Slc23a3 Slc25a16 Slc25a19 Slc26a11 Slc26a9 Slc29a3 Slc2a12 Slc30a1 Slc30a10 Slc35d3 Slc35f1 Slc35f5 Slc38a12 Slc39a10 Slc40a1 Slc41a1 Slc41a2 Slc45a3
Slc47a1 Slc47a2 Slc4a3 Slc67a2 Slc6a15 Slc9a2 Slc9a4 Slco4c1 Slco5a1 Slit3 Smap1 Smarcal1 Smarcc2 Smg6 Smg7 Smpdl3a Smyd2 Smyd3 Sned1 Snrpe Snrpf Sntg1 Snx3 Soat1 Sobp
Socs2 Socs3 Socs7 Sox13 Sox17 Sox9 Sp100 Sp110 Sp140 Spaca3 Spag16 Sparc Spata17 Spata3 Spats2l Speg Sphkap Spns2 Spock2 Spp2 Spred2 Srebf1 Srgap1 Srgap2 Srgn
Srp9 St18 St8sia4 Stab2 Stac2 Stac3 Stat1 Stat3 Stat4 Stat5a Stau2 Steap3 Stk10 Stk11ip Stk16 Stk17b Stk25 Stk36 Stox1 Stradb Stx11 Stx6 Stx7 Stx8 Stxbp4
Stxbp5 Sulf1 Sumo1 Susd2 Susd4 Sycp3 Syn3 Syne1 Syne2 Syt1 Syt14 Syt2 Taar1 Taar9 Tab2 Tac4 Tacr2 Tada1 Tagln2 Tanc2 Tbata Tbc1d15 Tbc1d30 Tbc1d8 Tbcd
Tbk1 Tbpl1 Tbx19 Tcea1 Tcf21 Tcf3 Tdrd5 Tekt3 Terf1 Tet1 Tex2 Tfam Tfb2m Tgfb2 Tgfbrap1 Thap4 Themis Thoc5 Thsd7b Timm17a Timm22 Timp3 Tiprl Tle2 Tlr5
Tm4sf20 Tmbim1 Tmcc2 Tmcc3 Tmco1 Tmeff2 Tmem131 Tmem132e Tmem14a Tmem163 Tmem169 Tmem17 Tmem177 Tmem182 Tmem183a Tmem185b Tmem198 Tmem200a Tmem220 Tmem26 Tmem37 Tmem63a Tmem70 Tmem81 Tmem9
Tmpo Tmtc3 Tnfaip3 Tnfrsf11a Tnfrsf13b Tnfsf18 Tnfsf4 Tnn Tnni1 Tnnt2 Tnp1 Tnr Tns3 Tor1aip1 Tor1aip2 Tor3a Tpd52l1 Tph2 Tpp2 Tpr Traf3 Traf3ip2 Traf3ip3 Traf5 Trak2
Tram1 Tram2 Trappc10 Trdn Trhde Trim11 Trim9 Trip12 Trmt11 Trpa1 Trpm2 Trpm8 Tsen15 Tsga10 Tsn Tspan15 Tspan8 Tspyl1 Tspyl4 Tstd1 Ttc1 Ttll4 Tuba4a Twist2 Txlnb
Txndc9 Txnrd1 Uap1 Ube2f Ube2g2 Ube2t Ube2w Ubxn4 Uchl5 Uck2 Uggt1 Ugt1a1 Ugt1a10 Ugt1a5 Ugt1a9 Unc50 Unc5b Unc80 Upb1 Upp1 Uqcr10 Ush2a Usp37 Usp40 Usp43
Usp44 Ust Utp18 Utp20 Utrn Uxs1 Vamp4 Vangl2 Vash2 Vcpip1 Vdac1 Vezt Vgll2 Vil1 Vma22 Vnn1 Vps4b Vrk2 Vsig8 Vta1 Vwc2 Vwc2l Wasf1 Wdfy1 Wdr12
Wdr18 Wdr26 Wdr64 Wdr75 Wfikkn2 Wif1 Wnt10a Wnt3a Wnt5a Wnt6 Wnt9a Wscd1 Xbp1 Xcl1 Xkr4 Xkr9 Xpo1 Xpot Xpr1 Xrcc5 Yeats4 Ykt6 Ypel2 Zap70 Zbed6
Zbtb2 Zbtb24 Zbtb37 Zbtb41 Zc3h11a Zc3h12d Zcchc2 Zdbf2 Zfand2b Zfc3h1 Zfyve1 Zmat5 Zmiz2 Znrf3 Zpbp Zranb3 Zwint
